Organism: Homo sapiens
Source: miEAA, GO Annotations indirect mature

microRNAs (19):
- hsa-miR-1207-5p
- hsa-miR-1910-3p
- hsa-miR-2682-5p
- hsa-miR-29b-3p
- hsa-miR-320a-3p
- hsa-miR-335-5p
- hsa-miR-34b-5p
- hsa-miR-381-3p
- hsa-miR-4270
- hsa-miR-4441
- hsa-miR-449c-5p
- hsa-miR-4705
- hsa-miR-4763-3p
- hsa-miR-6511a-5p
- hsa-miR-6754-5p
- hsa-miR-6808-5p
- hsa-miR-6826-5p
- hsa-miR-6893-5p
- hsa-miR-940

microRNA set: astrocyte end-foot (GO:0097450)
